# Zscan10 (zinc finger and SCAN domain containing 10)

Organism: Mus musculus
Source: TFLink, small- and large-scale evidence

Targets (2):
- Nanog (Nanog homeobox)
- Pou5f1 (POU domain, class 5, transcription factor 1)
